Organism: Homo sapiens
Source: SignatureDB (Staudt laboratory)

Genes (39):
- BATF
- BCL3
- BHLHE40
- BIRC3
- CCL3
- CCL3L1
- CCL4
- CD36
- CISH
- CXCL9
- CXCR5
- DUSP2
- EGR2
- ELF3
- FLJ45513
- GLRX
- GNAQ
- GPR183
- ID2
- IL10
- IL2RB
- IRF4
- JUN
- JUNB
- KLF10
- MMP7
- MYC
- PTPN1
- SGK1
- SLC2A5
- SLC35A2
- SOCS1
- SOCS2
- SOCS3
- TCF12
- TRADD
- TYRO3
- ZBTB20
- ZFP36

Set: IL6 LY10 UP ALL
